CTC-250I14.3
Homo sapiens, miEAA, NPInter mature

microRNAs (9):
- hsa-miR-1271-3p
- hsa-miR-138-2-3p
- hsa-miR-182-3p
- hsa-miR-212-5p
- hsa-miR-296-3p
- hsa-miR-326
- hsa-miR-330-3p
- hsa-miR-331-3p
- hsa-miR-96-5p
